Organism: Homo sapiens
Source: ChEA3 tissue library, all tissues
Content: genes co-expressed with the factor in samples of this tissue

Co-expressed genes (300):
SPHK1, PLAUR, MMP19, IER3, MSC, ICAM1, TPM4, PF4V1, CTSA, LIMS1, USP12, ANXA5, RP11-578F21.9, FTH1, TRIP10, ITGB1, ADAM9, CTSL, NIPAL4, ELOVL7, TAX1BP3, TREML1, SLC2A6, MAP3K7CL, SPSB1,
RUFY1, AQP10, SRC, SMOX, RP11-1180F24.1, PTCRA, CABP5, GPR84, DSE, DRAM1, AMPD3, SMS, EHD1, PANX1, GP9, RP11-142C4.5, FTL, CXCL3, VCL, MMP14, SCGB1C2, PPBPP2, SRXN1, TUBB1, SPOCD1,
IL1RN, CD274, RGS10, IKBIP, MMD, SCGB1C1, PDCD1LG2, FRMD6, PRR11, TXN, PALM2AKAP2, VIM, DDX11L9, LRP12, ECEL1P1, COPZ2, ACTN1, TUBB6, MYOF, TSPAN4, LEPROT, NT5E, IRAK2, CXCR2P1, RAB7B,
CD68, PGRMC1, GSTO1, MMP9, FOSL1, GGTA1P, SPX, TSC22D2, NINJ1, RGS18, PF4, INSIG1, MPIG6B, CTSB, AE000660.4, PXDC1, IL27, NPC2, CMTM5, CCRL2, LILRB4, TRAPPC3L, LGALS1, CLCF1, CTSZ,
DAB2, ADORA2A, GLA, ATP13A3, PTGS1, ZNF185, ITGB5, ACRBP, RAB32, DDX11L2, NIBAN2, CAVIN2, AKAP19, CTNNAL1, SMIM3, PPBP, SERPINB2, DDX11L1, RP11-123C5.5, TPRA1, BEND2, GP6, CDKN1A, CALU, PTX3,
PFKFB3, RP11-34P1.4, GP1BA, NAT8B, IL10, RILP, PVR, ANO6, ILK, CD276, SPMIP3, RPL23AP7, NCBP2L, DCLK3, AC093642.5, RAB27B, RSU1, TMEM51, GSTA6P, TNIP1, KRIT1, TXNRD1, LACTB, ATOX1, TMEM158,
DDX11L10, RALA, TNF, RPS4XP5, SLAMF7, CD40, AC112198.1, LHFPL2, METRNL, CCL2, CLIC4, ADM, LAMP1, TSPAN33, CCR5, PTGIR, TNFRSF12A, CENPI, ITGB3, RP11-552O4.2, UBTD1, RP11-586E1.1, CAPN2, E2F6P4, RAI14,
TMEM40, ABLIM3, EXT1, RHOC, PTPN12, PSMD2, LY6G6F, SELP, GAS2L1, PLEKHA8P1, IL1B, KIF28P, RNASE1, GNG11, NEURL3, SNX9, CORO1C, PTP4A2P2, TNIP3, CLEC1B, RP11-574M7.1, MICALL1, VEGFC, NT5C3A, DYNLRB1,
SEPTIN10, OSGIN1, WDR1, NRP1, CKAP4, GSDME, CXCL1, PDGFB, CD63, RP3-455J7.3, LGMN, ABTB2, CDK13, PSTPIP2, CYP27B1, IFNL1, PPP1R14B, PLA2G7, GPR137B, CD44, DAPP1, GADD45G, FAM20C, ADORA2B, ECM1,
ACOD1, CCL3L3, FOLR2, EPOP, ABL2, IL6, FRMD3, COXFA4L3, SLC7A11, LSMEM1, SQSTM1, PPIF, KCNN4, RRAS, CYP1B1, TM2D2, MGAT2, MARCHF2, KMO, TRIM40, CXCL8, CEP55, COL13A1, VAT1, TGFBI,
GLYATL1P1, H2AC6, PI4K2A, DRAP1, CTD-3030D20.1, ELK3, NRP2, MARCHF4, BDNF, TRAF1, CSF3, GPX8, FFAR3, PTPN1, SOCS3, AP2S1, BCAR3, CRIM1, SQOR, GNG12, NPC1, SEMA6B, SH3BGRL2, DCLRE1A, MFAP3L,
CXCL2, SLC25A43, CCND1, ARHGAP10, RASL11A, NCEH1, FOXD1, SYDE1, SLC15A3, LOXL2, PDE6H, VAMP3, GM2A, KIFC3, TM4SF19, HEXB, PTGS2, ACVR1, RP11-91P24.1, BCAP31, WHAMMP2, CREG1, SOD2, RAB31, PRKAR2B

Transcription factor: MSANTD3 (Myb/SANT DNA binding domain containing 3)
